PMC6890746-41598 2019 54845 MOESM4 ESM.xlsx-LBX2-AS1-Supplementary Data 3 Co-expressed DE PCGs With Top lncRNA LBX2-AS1 LBX2
Homo sapiens, Enrichr library Rummagene transcription factors

Study: PMC6890746
Set type: gene sets mined from supplementary tables of open-access papers
Resource: https://rummagene.com/

Genes (249):
ABHD3 ABRACL ADPGK AGPAT2 AKR1A1 ALDH16A1 ALDH3B1 ANXA2 ANXA2P2 APOC1 ARHGAP11A ARHGAP18 ARHGAP25 ARHGAP30 ARHGAP4 ARL11 ARPC1B ARPC3 ARPC5 ATG16L2 ATP6V0D2 ATP6V0E1 BAK1 BAX BIN2
BLVRB BORA BRI3 C9 CAPZA1 CCNYL1 CCNYL2 CCNYL3 CCR1 CD180 CD36 CD53 CD63 CDCP1 CELSR1 CENPE CENPU CEP152 CEP55 CHEK2 CIB1 CKLF CLDN7 CMKLR1 CMTM7
COLGALT1 CORO1B CRYBG1 CSTB CTSA CTSB CTSD CTSZ DCBLD1 DDOST DDX39A DEF6 DOK2 DPP4 DPP9 DTX3L EHBP1L1 EIF4EBP1 EMILIN2 ERAP1 ERGIC1 ETHE1 FABP5 FABP5P3 FAM78A
FCER1G FCGRT FERMT3 FES FLII FPR2 FPR3 FUCA1 FUCA2 FYB1 GAA GALM GLA GLB1 GLMP GMIP GNS GRN GSTO1 GTSE1 GUCD1 GUSB HAVCR2 HEXA HEXB
HM13 HSPA1A HTATIP2 IFNGR2 IGF2R IKBKE IL10RA ITGAM KCNE1 KDELR1 KMO LACTB LAMP1 LCP1 LGALS1 LGALS9 LGALS9B LGALS9C LGMN LILRA1 LILRA2 LILRA3 LILRA4 LILRA6 LILRB1
LILRB2 LILRB5 LIMD1 LIMS1 LSP1 LYPLA1 M6PR MACROH2A1 MAFB MAPKAPK3 MARVELD1 MCUB MGAT1 MICA MICB MKI67 MLXIP MOGS MOSPD1 MPP1 MSR1 MTFR2 MYO7A NABP1 NANS
NEU1 NLRC4 NOP10 NPC2 NR1H3 NRP2 NTAN1 NUCB1 OPN3 ORAI3 ORMDL2 OS9 OSCAR OSTM1 P2RX4 P4HB PABPC1 PABPC3 PARP14 PFN1 PGAP6 PIK3R6 PLOD3 PLXNC1 POLQ
PPM1M PTAFR PTER PTPN6 RAB32 RAD51AP1 RCC1 REEP4 RIPK3 RNF135 RNF213 RNPEP RPN1 RPN2 S100A11 SAMHD1 SASH3 SEC31A SHMT2 SIGLEC15 SLA SLAMF8 SLC16A5 SLC17A5 SLC20A1
SLC25A24 SLC36A1 SLC37A2 SLC43A3 SLC49A3 SLC52A1 SLC52A2 SLC67A1 SLC7A7 SMCO4 SNX20 SPI1 STAC3 STAT6 STK10 STXBP2 TACC3 TALDO1 TASL TBC1D2 TCF19 TCIRG1 TDP2 TEC TGFB1
TIMELESS TM4SF19 TMED9 TMEM102 TMEM106A TMEM150A TMEM150B TMEM39A TMSB10 TNFRSF14 TOM1 TOP2A TPP1 TRADD TRIM38 TTC38 TUBA1C TUT7 TXK UNC93B1 VAV3 YBX1 ZDHHC7 ZNF185
